# ZFP91

Organism: Homo sapiens
Source: Harmonizome dataset Pathway Commons Protein-Protein Interactions
Set type: interacting protein
Association: protein-protein associations from low-throughput or high-throughput protein-protein interaction data
Measurement: association by data aggregation

ZFP91 zinc finger protein. The protein encoded by this gene is a member of the zinc finger family of proteins. The gene product contains C2H2-type domains, which are the classical zinc finger domains found in numerous nucleic acid-binding proteins. This protein functions as a regulator of the non-canonical NF-kappaB pathway in lymphotoxin-beta receptor signaling. Alternative splicing results in multiple transcript variants. A read-through transcript variant composed of ZFP91 and the downstream CNTF gene sequence has been identified, but it is thought to be non-coding. Read-through transcription of ZFP91 and CNTF has also been observed in mouse. A ZFP91-related pseudogene has also been identified on chromosome 2. [provided by RefSeq, Oct 2010] (NCBI Entrez Gene Database, 80829)

Genes (715):
DDX3X, SIRT1, PPP1CA, AIFM1, QARS, DHX15, NPM1, GSN, DNAJC9, RRS1, SLC3A2, IMP3, PTPN23, S100A10, RNF2, EMG1, IGF2BP2, EIF3C, EIF2S3, EHHADH, LYZ, STK31, NCOA3, NARS2, MRPL18,
MARCKS, LARP4B, SF3B1, RBBP4, PRPF6, FBXO3, DHCR24, AP2A1, CALR, PLRG1, FUBP3, RPL32, NAA38, SSBP1, MKI67, SND1, IQGAP1, KCNAB2, H1-1, PCBP1, CHD3, RPS14, HNRNPL, MRPL9, SNRPD3,
WDR18, RPL5, LSM3, RPS15, H1-2, DDRGK1, CCT4, MGME1, ERI1, RPS3, RPS4Y1, RPL3, U2AF1, RBM14, POLR2I, RPL18A, SSR4, MYBBP1A, METTL16, MRPL22, PNPLA6, FTSJ3, RPL31, LRPPRC, DAZAP1,
PES1, AKAP8, UTP3, EPRS1, LYAR, PNO1, MIDEAS, PCBP2, MRPS26, AKAP1, RPL36A, EIF3H, HNRNPM, ZNF638, SGPL1, H1-10, CTNND1, RPL26L1, H4C6, HNRNPR, GNL2, RTCB, UHRF1, RSL1D1, RBM10,
SRSF11, MRPS9, RPA1, THRAP3, HNRNPA2B1, LACTB, RPLP2, LUC7L2, FUS, TTC21B, IMPDH2, EXOSC5, ATAD3A, RPS15A, AHCYL1, RPS25, SHROOM3, GPATCH4, FXR2, SF3B4, TSN, CPSF1, MRPS35, STAU1, KPNB1,
TECR, HARS2, RPS17, SRSF6, NEBL, RPL8, TARDBP, NSUN4, RPS29, HNRNPA1, LSM6, RPA3, SNU13, DDX5, ANXA2, GRB7, TSLIG3B, SART1, SRSF4, EIF4B, SURF6, PELP1, ZFR, ASF1A, RFC1,
ATP5F1A, EIF3B, NELFE, XRN2, LUC7L, ATP5PD, SREK1, IGF2BP1, CSTF3, ATP5F1D, RPL35, MARK2, RBM27, HMGB2, MORF4L2, RPS27L, EIF3A, DAP3, H1-4, RRP1B, BAZ1A, RPL37, DBR1, SF3B5, HNRNPH3,
DDX21, ZRANB2, EXOSC4, TFPI, RPL18, RPL38, ZNF787, CIRBP, UTP20, ASF1B, LARP4, TRIM56, CHLSN, FOS, CNP, DDX23, EIF3M, POLR2E, GTF3C5, HNRNPUL2, SDAD1, EIF4H, EWSR1, POLR1C, XPA,
UTP23, HNRNPA3, KCNAB1, AP2M1, G3BP2, RPS7, MYH13, RTCA, RPL24, POLR2H, TARS2, RPN1, NAT10, MRPS7, CSDE1, PTCD3, HNRNPH1, NIPSNAP1, MRPS14, EIF2S1, PSPC1, POLG2, POM121, CSTF2, LAMA5,
MYH4, SLC1A3, NOC2L, GTF3C1, TUFM, PSMD12, TOX4, MTREX, RRP12, USP11, MPHOSPH10, RPL22, DKC1, DRG1, SRRM2, PRRC2C, BAIAP2L1, ERH, HSD17B4, CHCHD1, PTRH2, RPS26, CCT5, H2BC12L, RPL6,
RASAL3, COIL, MAP4, HNRNPK, CDK9, TIAL1, KIF2A, RBM39, HNRNPU, POLR1G, EIF2AK2, RNMT, PRPF31, DHX16, RPS4X, CKAP4, CCDC59, RPL27, SNRPD1, MCM5, TJP1, RPS28, SNRNP200, UBR3, AUH,
LAS1L, HSPA1B, RPL29, G3BP1, PRPF3, CMAS, NUSAP1, CPSF7, PURB, MYO1C, USP10, SPATS2L, SSB, SPTBN2, NXF1, EIF3D, EIF2S2, XRCC1, FUBP1, RTRAF, SRPRB, NOC3L, FBL, KARS1, RPUSD2,
RPS2, MYL6, PIP, MARS1, DHX9, EEF1G, RPS3A, HSPA8, ELAVL1, HNRNPCL1, PLK1, MRPS34, PPRC1, HADHA, SRP14, GEMIN5, U2AF2, TFB2M, ZCCHC3, HNRNPA0, TSR1, ZC3H11A, TRMT61A, MRPS15, EXOSC6,
HACD3, ATP5F1C, SCAF11, NOB1, HNRNPC, YBX3, EIF2A, ZNF579, WNK4, CENPV, SNRPB2, DDX56, MRM1, MRPS27, EIF3L, AGBL1, MRPS31, LSM7, SRSF2, SRP9, MLLT1, CELF2, NUDT21, PARP1, NSUN2,
PUS1, MRPL40, H1-0, DDOST, RFC2, RPS9, PABPN1, SNRNP70, RPS18, CCT3, ATP5PO, LRRC59, PYCR3, EEF1B2, CCT6A, RPS24, RPS11, MRPS17, RAMAC, RPS27, CPSF6, CCT8, DDX27, RPL23A, ZC3H18,
NCAPD3, DDX50, LUC7L3, DUS3L, CWC15, SLTM, HNRNPAB, XRCC5, TOP1, MYH7, SRSF1, MCM3, TUBA4A, MSH2, LSG1, PPM1G, SLC25A3, NOP9, NUDT16, ESYT2, RPL4, POLR1A, BCLAF1, ATIC, CAPRIN1,
RBM17, MRPS22, ESR1, NONO, NOLC1, GTF3C3, IFI16, TRMT2A, RPL7, ILF3, RNPS1, ASCC2, RPS13, HP1BP3, RBM42, MED17, RRP1, RPA2, BCAS2, CCT2, MRPL41, LSM14B, EPB41L1, C1QBP, THBS1,
CPSF2, DDX47, TRMT6, DDX55, SNRPE, GCC2, ESF1, MYLK2, TAF15, HPSE, MTDH, TSLIG3C, RARS1, U2SURP, DNAJC13, ACLY, RECQL, CAVIN1, PRMT1, DBN1, UFL1, ATP5PB, CPSF3, KANK2, RPL36AL,
POLR1E, RBM15, LARP1, MED4, GTPBP4, CDK2AP1, HDLBP, MPO, RIMS2, MSH3, GTF2I, RPS6, PUF60, APOBEC3C, SRSF3, FAR1, EEF1E1, ESRP2, UBC, NRIP1, MED1, MRPS28, H1-5, METTL17, TSLIG3A,
ZNF326, CCT7, RBM19, CENPA, NARS1, POLR2C, RPS12, UBN1, PUM3, PRPF8, RBM28, DDX1, EXOSC10, MICU2, LLGL2, SRSF5, KIFC1, ZSWIM9, API5, SMARCA5, AP2B1, ME2, MPG, TRIM29, DDX28,
STRBP, SNRPD2, MYO1D, DDX17, FAM120A, SNRPA1, TRIM28, NEFH, GRSF1, LSM2, ASCC3, DPY30, CAVIN3, EIF3E, NOA1, DIS3, EIF3I, PTBP1, YBX1, MICU1, GNL3, FASTKD2, HNRNPH2, DDX18, SOX15,
RBMX, TSLIG2, POLD2, USP5, ILF2, DDX54, USP39, LIMA1, POLR2B, CPT1A, ACSM2B, ZC3H15, ALYREF, TMEM109, H1-3, KCTD12, EIF4G1, LAMB1, EPB41, IGF2BP3, UTP14A, SMN2, PEG10, TMEM214, RPS16,
RPS23, RPL21, GTF3C2, SLIRP, LIN7C, MRPL48, CDC42, EIF3F, AIMP2, MAGT1, XRCC6, C19orf53, SPOUT1, HEXIM1, SUB1, NUCLEOLIN, MRPS23, TUBB, PABPC1, NOC4L, RPS10, RPSA, SYNCRIP, MRPL16, MOGS,
RPL7A, NOP53, CSE1L, PTBP3, FXR1, EEF1D, AIMP1, POP1, RPL36, EIF3K, AHCYL2, POLD1, AHNAK, FBN2, PHF5A, POLRMT, RPL23, ARHGEF2, MTFMT, SUMO1, CSNK1A1, HNRNPDL, RBM3, NOP16, ZC3HAV1,
SEMG2, UBA52, PKP3, TRMT112, FGFBP1, FMR1, MRPS12, EPS15L1, NOP56, POLDIP3, ESYT1, PURA, ACTB, PARP2, GTPBP10, KPNA2, MRPL12, NAP1L1, BYSL, MRPS2, POLR3A, RPL10, SYNE1, DARS1, TFAM,
EFTUD2, RPS8, LIG3, CNTRL, CELF1, RFC4, CNBP, USP7, TCP1, CTCF, SF3B2, POLR2A, SLC27A2, HMGB1, RPLP1, CGN, ASPH, BMS1, KHSRP, ACOT9, MYH14, WDR6, PRKDC, AFF4, GRWD1,
LIN28B, POLD3, RPL15, CCDC86, PLCD3, NOM1, SNRPC, FIP1L1, RPL17, RPLP0, SENP3, CCNT1, RPL19, GTF3C4, IARS1, COLGALT1, LSM14A, MATR3, PRPF19, PPP1R10, RBM26, ZC3H4, MRPS18B, NOP14, MRPS16,
KHDRBS1, SRPRA, DCAF16, ZNF512B, SERBP1, HNRNPF, CCAR1, HNRNPD, LARS1, MYH7B, MRPL11, PWP1, EIF3G, UBE2O, MAP3K14, PRPF4, HMGB3, MRPL15, ESR2, RBM4, DDX6, HADHB, VPS41, CDC5L, NKRF,
POLR3C, SF3B3, RPL27A, STRAP, DDB1, DDB2, RPL10A, VMAC, HSPA9, DOK6, SUMO2, RPL26, SFPQ, TIA1, SRSF7

Link: http://www.ncbi.nlm.nih.gov/gene/80829
